HES2 (hes family bHLH transcription factor 2)
Homo sapiens, ChEA3 tissue library, innate immunity

Content: genes co-expressed with the factor in samples of this tissue

Co-expressed genes (300):
MLPH, RBP4, EPAS1, CORO2A, ACOT4, CES1, ACO1, CNNM4, CYGB, TFCP2L1, VAT1, PRCD, CORO6, MADD, SLC47A1, ARHGEF34P, ARHGEF5, CYP27A1, GALNS, SLC4A11, RAB42, TOM1L2, PCOLCE2, TBC1D2, SLC31A1,
TFRC, AMFR, CDK18, CYB5A, CSTB, ESYT1, ERGIC1, TMEM38B, ENTPD5, AC240274.1, SNTB1, CTAGE4, TMEM63A, PCK2, AKR1B1, RP11-611L7.2, ABCG2, TEX2, SOAT1, SLC1A7, RMDN3, CARD14, MME, PLPP3, ARSD,
OR1L8, P2RY1, RETSAT, SFTPC, FMNL2, CLIP4, DHDH, NR1H3, G6PD, ACOT2, COL8A2, ALDH3A2, ADTRP, LPCAT3, SLC38A12, ACOT6, PDCD6IP, NBPF1, SCCPDH, GM2A, KLHL6, OR2A9P, ACOT1, NUPR1, RTN4R,
LINC02693, PEBP4, KIF16B, CCPG1, GDE1, EPHX1, RGL3, PHLDA3, ALPK3, BMS1P3, SLC6A6, ALDH9A1, AOC3, PAPLN, RHOD, OPN3, MGST1, F11R, RALBP1, HTRA4, GPR153, ATP6V0D2, PIERCE2, CHDH, CD46,
GPR150, MSH4, ZBTB7C, LTA4H, ABHD4, MEP1A, OSBPL1A, MOSPD1, EPB41L1, SLC1A5, OR2A1, PCYT2, DDX39BP2, AP000322.53, CH507-396I9.3, PLIN2, CTSD, MCU, RSPH3, RETREG1, ALDH2, RP1-206D15.5, AGPS, AQP8, SERPING1,
DDI2, NCEH1, CCDC87, NUCB1, FAM89A, NMT2, PGD, FGD5, TXNRD1, MGAT4B, SEL1L, LGALS3, OTUB2, HOXB6, OGDH, C9orf57, NAGLU, AVPI1, PPDPF, PDE8A, TTC7B, ZNF589, SERINC2, FGR, OR2A20P,
ADCY3, SLC29A3, CAST, CIRSR, LOC102723475, SLC9A1, RP11-62H7.2, CPM, AKR1C2, SLC71A2, GPX4, GPA33, ALAS1, RP11-677M14.5, CORO1C, TRIM35, DOP1B, DENND4C, ATP6AP1, RAB11FIP1, PEPD, THEM6, GDF15, VWA5A, SH3BP5,
PPARG, CTAGE8, HADHB, TMBIM1, ZDHHC3, FAM3B, TMEM52, HIBADH, CETN4P, IPO13, OSGIN2, RAPGEF3, LGALS3BP, FLNA, SPRING1, WIPI1, NATD1, GCHFR, APOC1, PCARE, ADIPOR2, PRSS21, GNPTAB, RP11-96C23.11, DUSP15,
OSBPL11, ITIH5, LRRFIP1, NPAS2, AKR1C3, AFAP1L1, LEPR, TBC1D20, TTC39B, C1QB, OR2A42, IL36B, TMEM184B, RETREG2, EIF4EBP2, KCNA10, FZD8, PLEKHB2, HHAT, ANO10, ALDH3B1, PI4KAP2, CLPTM1, PDE3B, MCFD2P1,
GPD1, H2AC6, DCXR, ITGA3, PLCD1, MIMS2, KLHL29, PPIAP1, SLC38A10, HEXIM1, CHIT1, CD164, AC108938.3, UNC13B, CPD, MARCO, ARHGEF28, GSR, CYB5R3, PHYH, P2RX7, PSD3, KANK4, ST14, ACAT1,
ENPP4, MSR1, RP11-262H14.11, GJA5, MAN1A1, AC090958.5, PCCB, ENOSF1, FAM149B1, SLC30A5, PDXDC1, HSD17B12, PPFIA1, RP11-544M22.13, KEL, CYSTM1, TMEM230, KRT8P49, DGKQ, TGOLN2, ANGEL1, NMRK2, EZH1, GPX3, ICMT,
ZCCHC4, TSKU, APLP2, POR, HIC2, SEPTIN10, SLC39A11, GUSB, ACOX1, LFNG, SNX1, SNX15, CCDC121, CLDN23, ABCG1, CD52, DEXI, SNX10, KIAA0513, SEPHS2, MICAL1, ITPR1, ACSS2, GAL, AHCYL1
